# pentose phosphate pathway (non-oxidative branch)

Organism: Saccharomyces cerevisiae
Source: YeastCyc, ConsensusPathDB

Genes (6):
- NQM1 (sedoheptulose-7-phosphate:D-glyceraldehyde-3-phosphate transaldolase NQM1)
- RKI1 (ribose-5-phosphate isomerase RKI1)
- RPE1 (ribulose-phosphate 3-epimerase RPE1)
- TAL1 (sedoheptulose-7-phosphate:D-glyceraldehyde-3-phosphate transaldolase TAL1)
- TKL1 (transketolase TKL1)
- TKL2 (transketolase TKL2)
